Gene list: TG(15:0/20:2n6/22:1(13Z))
Species: Homo sapiens
Database: Harmonizome dataset HMDB Metabolites of Enzymes
Link: http://www.hmdb.ca/metabolites/HMDB43465
Set type: metabolite
Association: protein-metabolite associations by manual literature curation
Measurement: association by literature curation

Genes (34):
APOA1 APOA4 APOA5 APOB APOC3 APOE CD36 CEL CES1 CETP CPT1A CPT1B CPT2 DGAT1 DGAT2 LIPA LIPC LIPE LIPF LIPG LPL MGLL MOGAT1 MOGAT2 MOGAT3
MTTP P4HB PLB1 PNLIP PNLIPRP1 PNLIPRP2 PNPLA3 PNPLA4 SLC27A1
